Organism: Homo sapiens
Source: Harmonizome dataset TISSUES Text-mining Tissue Protein Expression Evidence Scores
Set type: tissue
Association: protein-tissue associations from automated text-mining of biomedical literature
Measurement: association by text-mining

Genes (1643):
OR2AG1, TP53, CASP3, TMCC1, BAX, UBE3A, ANXA5, CASP8, SMARCA4, WDR59, TMEM98, PPP1R1C, FHIT, CASP9, LIN54, ARL6IP1, RB1, MMP2, ANXA8L1, MDM2, BIRC5, RNASE4, CDKN1A, CDKN2A, CCND1,
CDK2, MYBL2, RUBCNL, JUN, ART4, EGFR, TUT7, BCL2L1, ZMYND8, CCNB1, SRSF1, MMP9, AKT1, YY1, TERT, CIP2A, H2AX, CDH1, KRT6C, PDLIM7, REXO4, USP12, FZD10, ATP13A3, API5,
ZSWIM2, RRM2B, SP1, IVL, RCC1, BRF1, PARP1, DDA1, ZMAT3, VEGFC, CDK4, DNMT1, LDOC1, ANAPC2, TNFSF10, TNF, STK11, USP46, CCNA1, USP16, HLA-B, C1QBP, DLG1, FOSL1, CAVIN1,
IFNA1, NOTCH1, SBNO2, ABCB1, RASSF1, GCC1, SF3B2, BMI1, RAET1L, ARID1A, TGFB1, NUDT5, CA9, ARHGEF26, ANP32CP, WDR48, KLRK1, BRD4, PCNA, ONECUT3, TIMP2, NMD3, GIPC3, NPRL2, ZNF7,
MIR95, MCM10, HDAC9, ZNF79, RBBP4, CISD2, DCAF6, CALML5, TAF6, NAA10, MIR15B, UBE2C, FGFR2, XIAP, GTF2H1, FASLG, PABPC4, AMHR2, NCR2, RRAS, DDIT3, ECT2, PSG5, ST6GAL1, HRAS,
PTGS2, DOC2B, SMAD4, MICB, TENT4A, VEGFA, BCL2, MICA, ART3, MIR214, BECN1, S100P, PRDM5, BAG1, MIR211, BLCAP, AKIP1, SFRP1, ST14, EDNRB, ENDOG, GP5, EPB41L3, RNGTT, PSMG3,
ALPP, ALPG, ALPL, DNMT3B, MFNG, SKP2, SLPI, STAT3, LHX6, DNMT3A, BCCIP, PLK1, CASP8AP2, SFRP5, E2F5, FADD, SFRP2, GSDMB, ERBB2, ZNF91, KPNB1, SKI, OSMR, ULBP2, FOS,
BIK, E2F4, DEK, NFX1, IL24, KIF14, HLA-A, PACS1, RARS1, ZNF521, PLAAT1, APOBEC2, FRAT2, NACC1, GADD45A, IGFBP3, SERPINB4, CDK1, SERTAD1, MARS1, IRAG2, HSP90B1, CDK5RAP3, ST6GALNAC2, GLIS2,
AMOTL1, MAPK8, HIF1A, TDP2, IL6, PRKCB, GIPC2, PSMB9, DHRS4, CCNA2, HNF4A, CLPTM1L, PIWIL4, PCCA, RBBP6, PTP4A3, PYGO2, E4F1, WNT3, KRT10, MCM7, ADAT2, PSG9, CLSPN, CAPG,
P2RX7, FOSB, LPXN, TP73, PLK2, RHOA, AURKB, NPTX1, TIMP3, LRRC38, MAD2L1P1, PRKDC, TSG101, BCL2L10, GAPDH, RASSF2, TRAF3, PIK3CA, SFRP4, CADM1, RECK, TIMP1, MTA1, ZBTB17, MTOR,
GSTM4, LIN9, AKAP4, SORBS2, UBE2K, DAXX, TRIO, FRAT1, SMARCA2, MAP2K7, MYC, SLC52A3, HPN, HOXA1, ITIH3, KCNH6, SPTBN2, MAD2L1, TOP1, JUND, PRIMA1, MPDZ, ANXA8, PRDM14, POU4F1,
HNRNPK, SUGP1, HDAC2, USP1, NUMA1, RFC2, PTEN, SLC39A6, KRT4, TDP1, BCL2L2, TNFRSF12A, RIN1, CUL1, CDC25B, ICAM1, HLTF, RBPJ, CDH13, HDAC8, TAF1L, ANKH, ID1, NDRG1, SMARCC1,
RARB, WARS1, HGFAC, MMP10, AURKA, PID1, DUX4L6, H3-7, ACTB, DENND2B, HIPK2, MTDH, WNT8A, H3-3B, H3-3A, MCM6, ELOB, RFC5, MYL6, ZFYVE9, MIR21, TNKS2, HPSE, TANK, TYMS,
RECQL4, ACTG1, SLC5A1, CST6, RRAS2, ATIC, MAGEE1, RFC3, HOXD9, ESR1, RHOB, MAL, FGF7, EYA2, BUB3, HSP90AA1, MIR10A, DFFA, PDZD2, FZD1, POLD1, MAML1, LOX, EIF6, USP7,
RFC4, UTF1, DKK1, NTN4, CHN2, TSPAN1, DNTT, AREG, SUB1, PRKCD, RAD9A, DUSP3, MCM4, IL32, PRKCZ, PRND, CDC27, RAET1E, ABCC1, TMPRSS4, ABCG2, UGCG, AKR1B1, KCP, DCK,
TF, DHFR, CDC25C, HSPA4, UNG, CCR5, HCFC1, TFRC, ABCC3, STAT1, H4C13, H4C16, WEE1, MAP3K20, ABCA3, H4C3, H4C2, H4C1, H4C6, H4C5, H4C4, H4C12, H4C11, H4C9, H4C8,
H4C15, H4C14, NFKBIA, HNRNPC, HNRNPDL, CCNB2, MRPS28, RAC3, RAC1, TSPO, FOLR1, DUT, NR3C1, XRCC4, NOL7, H2AC20, H2AC18, H2AC19, MX2, DNASE1L3, IRF1, MGMT, HMGB3, ATM, SRC,
DNAH8, ATP23, TRIM7, PRIM1, NPM1, DCAF11, HMGB2, BCKDHB, NUCLEOLIN, SLC2A1, RNASEH2A, SRCAP, AHRR, DHX8, C19orf48P, TCF3, IFNB1, BSG, NFIC, CD4, SRSF2, NUP210, FN1, ARL3, WDR82,
NFIX, GRSF1, CILK1, GTF3C1, DPT, TOP3A, H1-5, ATP5F1A, MX1, CDK9, FOLR2, FAM162A, PHB2, UBE2S, EMD, BDP1, PDZD4, TAT, SRSF5, CDC25A, CENPB, CENPC, CCNT1, F2, KIF15,
PPP1R10P1, ABCB4, IGHV3-30, CMPK1, PARG, HOXC5, GTF2B, STX2, COIL, H2BC9, H2BC5, NARS1, GTF2E1, H2BC26, H2BC18, CT47A9, H2BC1, GTF2E2, CBX3, CHEK1, ILF3, MAPK14, H2BC7, H2BC4, NF1,
SUN1, TOMM20, STX1A, CCNL1, TOPBP1, YBX1, SOD2, CCN1, VPS37C, FTH1, POLR1C, RECQL, BIRC2, MCM3, NFIA, ST8SIA2, DNAJA1, PABPC1, GSTA4, ARHGEF7, ISG20, LIG4, NFIB, ALB, RAB5A,
HSF1, PLD2, FBXO11, SCX, PDCD6IP, CMTM5, EIF4B, EIF2S1, ABCC4, INCENP, MDC1, ISG15, TGFA, FAXDC2, GOLIM4, IL1B, ITGA2, UBE2E3, ATF3, FANCF, ETV4, OAS1, RAD23B, EIF5A, GSTA1,
GSTA3, UBTF, AGO2, GSTA2, STAT2, ESCO2, EZR, XRCC6, GTPBP4, CXCL8, OGG1, RAPH1, SIRT1, PPP1R10, LMNA, DEFB4A, GLB1, QPCT, BST2, SLC29A1, SLC7A5, CNTLN, LSM10, GJA1, AGRN,
SLC12A7, BAK1, CD55, CXCR4, CD59, PAK2, LGALS7B, EEF2, TADA3, TFPT, TAF8, TAB1, KRT18, SKP1, POU2F1, PKN1, RACK1, ACO1, DAP, MAPKAPK2, ABCC5, TUBA1A, PYM1, POLH, EIF4G1,
MGAM, H2BC21, KIF11, CA10, AIFM1, LMAN2L, MIR19A, CCDC112, PTBP1, PTPA, NEK3, GPR160, GP6, PEG10, ATAD2, CDC42, TOMM34, INS, BMF, BUB1B, XPO1, MAPK13, HNRNPA1, SLC12A6, PPIB,
SYNE1, NUP153, CENPE, ROCK1, PPP1R15A, HNRNPU, TMEM11, IL1A, H1-1, SPACA5, RNASEL, GJB2, SRP72, ERCC4, MPP3, RRM2, PSG3, PSIP1, MRC1, ENTREP3, GJC1, TOP2A, APEX1, H3C13, H3C14,
H3C15, CRYAB, HPRT1, TRAF5, ESYT1, MIR17, KIFC1, AQP8, LGALS4, UBR5, TFAP2A, IGBP1, DNASE1L1, FBLL1, SYCP3, ARF6, MAPK11, MAPK1, LAMB3, NKRF, UBA3, HAMP, GOLGA4, RPL36, RAB1B,
DDB1, FREM1, MMP16, RPP38, TGOLN2, RPA1, SNRNP70, LIG1, DNASE1L2, MAPK9, MACC1, RNASE1, NEK2, CCL2, PPP1CC, KAT2B, MMP7, CDA, EEA1, IMMT, RNPS1, NEK11, DDX19B, BUB1, HDAC1,
TBP, TBK1, UPF1, CDC20, HACD3, PVR, GUK1, IGKV3-20, KALRN, HFE, SRF, KHDRBS1, CSNK2A1, ZW10, CAST, PLXNB1, CD46, TXN, PSEN2, TOX3, EIF4E, VMP1, ERVW-1, XPA, REL,
PUF60, TAF1, ARF3, DDB2, XRCC5, CSPG5, KIF23, CSN1S1, CSTA, TOP2B, PTAFR, ABCB10, ENOX2, RTCA, PRKN, TOX, MAP4, CTCF, CD248, HSPA8, CREB1, HIPK3, HOXD12, WWOX, RAP2B,
TYMP, SAR1A, ESR2, PRDX5, HELB, BAG3, HNF1A, EIF2AK2, HINFP, LMAN2, PPIC, PPP1R14A, RPA2, MTERF1, LIG3, RPP30, TAB3, TAF2, OPTN, ARHGEF2, SERPINA4, CALM2, CALM3, CALM1, CARD17P,
PDIA6, PCBP2, NCBP2, XPC, CRYGC, H2AZ2, FTL, FZD8, ALDH7A1, DNAJB1, SLBP, MCM2, ARF1, CFAP20, ZNF143, POLDIP3, H2AC8, H2AC4, RELA, IKBKB, POLI, POLA1, ELAVL1, EPS15, RNF26,
MIR107, GJA8, HEXIM1, H2AC14, H2AC7, MELK, H2AC12, SAT1, MACROH2A1, H2AJ, LIN28B, MACROH2A2, H2AC17, H2AB1, H2AB2, ZBTB7A, ABCC2, H2AC11, IL20RB, IFT122, CHMP4A, IFNA2, B4GALT6, DNASE1, ERCC5,
HSPB1, CENPF, CDK7, TNFRSF10B, IDO1, MRE11, GSTP1, CTSD, STX1B, PDGFD, RNASEH1, SLC46A1, DCTN1, MCPH1, SKA2, CPSF1, POLRMT, MTF1, ANK1, PLSCR3, NUP107, RPP14, MMP25, CPSF3, NDC80,
RPN1, TFAM, SSB, GTF2F1, AKR1C3, NUP98, RAD51C, STK3, PDCL2, CDC6, CASP6, FLT1, XRCC3, CPB1, IL20RA, RPS6, LAMP1, TCIM, NUF2, USF1, ATXN1, TNFRSF1A, NUP214, MADD, NDUFC2,
PAK1, GSTK1, HMGB1, TFB2M, RPP25, RAB11FIP1, STX8, DIABLO, U2AF2, TXNRD1, MRPS7, PML, RAN, GCNT4, RAD51, JAK2, CYB5D2, CREBBP, MIS12, LMNB2, CDC7, XRCC2, STN1, RAB10, PTPN12,
ATP7A, HK2, MPEG1, PCSK5, HRH1, BBOX1, GORASP2, MAP7, ATP5PO, MRGBP, HNRNPM, NONO, RPP40, MT2A, RPS6KA1, PGK1, B3GALT6, GTF3A, RRM1, AR, MYCBP, RASSF5, CDT1, PFKM, ISCU,
RPL28, AGA, RAB34, CASP2, GTF2I, RAE1, MAGOH, WRNIP1, FOXM1, MAP2, NFKBIB, POR, FCHO2, ZHX2, KRT75, MMUT, EPS8, WRN, RAD17, CAT, GABPB1, PTPN3, PLEK, HOXC8, RALA,
GJB3, PRMT1, M6PR, GJA4, DNPH1, LAMA4, SUMO3, MAGOHB, KAT5, GIPC1, PRMT5, ATF6, POU2F2, CALR, PRPS2, RPS26, GJA5, HNRNPF, B3GALT1, UBE2H, METTL1, FZD3, MZF1, SGO1, TMF1,
SKA1, LCN2, CHFR, PARP2, MCFD2, GRIP1, MTRF1L, ATG2A, SNORA29, EIF2S2, SP6, VPS28, CHMP6, HINT1, NEURL1, VPS4B, GCNT1, CLASP2, STK26, ATG5, NEDD9, CIITA, GOT2, CANX, ERAL1,
INO80B, DNAJC6, MAP2K6, DHX36, SMN2, PNPT1, GJB1, LPO, TOPORS, SUMO2, GCNT2, SCGB2A2, TERF1, EED, FOLR3, NUP62, SERGEF, SRPK1, HNRNPD, NASP, TOMM7, ACER2, MND1, AKAP8, SSBP1,
RO60, NCOA1, SFPQ, TMPRSS11D, HLA-DMA, OGN, RBBP5, ATP7B, AUNIP, XRN1, TACC3, AP2M1, MTPAP, TPX2, MVP, CETN2, STX5, SUPT5H, MFN1, HABP4, SMUG1, GOT1, IL22RA1, MAPT, EGR1,
TUBB2A, PTPN11, NOAZFP, TRIM21, OR6C2, DCTN2, LETM1, GPX1, CBX5, TRIM6, CCL17, PAX1, RAB21, C8G, AHCTF1, KPNA2, USF2, P4HB, DCP2, MGAT3, ZNF10, NAMPT, PTPRD, MYO5B, MRPS12,
CSNK2B, PFKFB3, BIRC3, ZNF76, PAIP2, RAB6A, AP1M2, TFB1M, ZWINT, GMNN, SRP9P1, SRP9, SPC25, UCK1, TDG, HBG2, REV1, NUP133, IFT57, CDKN1B, HMGN2, TPM2, UCKL1, UBE2D1, SRSF3,
CDC45, CYCS, FNDC3A, SQSTM1, TIAL1, DECR1, EHD1, PCBP1, POP4, RPL5, SCAMP3, CNOT1, PIAS3, XRCC1, CAV1, MFN2, CHAF1A, DDX23, CNBP, RFC1, PRC1, PAK5, ISCA1, GJD2, DHCR24,
CBARP, HES1, HBB, SPC24, DICER1, NIBAN2, ABCA7, HSF2, DROSHA, NTHL1, THRA, PKN2, FLT4, FZD9, COG4, GJA3, P4HTM, LMNB1, RTN3, CAPRIN1, FURIN, ETS1, G0S2, CENPH, GART,
KL, TRRAP, YWHAH, UNK, GLRX2, ELP3, KIF4A, VCL, HECTD3, TMEM192, PLOD2, TUBB, MCRS1, BCL2L11, PRKD1, BANF1, DNM2, OS9, RAB11FIP3, GJC2, FANCD2, NEK8, OSCP1, CFTR, ITPKB,
ESRRA, SLCO2A1, CDSN, CENPS, CD80, ADAR, GOLPH3, CXADR, JAK1, CMTM1, HTT, GJC3, ERCC1, OSBPL2, CCNH, LCK, IGF2R, PGR, SNRPA, EEF1G, REPIN1, RPL13A, SET, TRIM24, TNPO2,
PLG, GML, ENOX1, NGDN, MICU1, TEN1, DNASE2, MANF, SPATA13, GEMIN8, RANBP2, SP100, MGAT5, STX6, RAD50, EEF2K, TPPP3, NEK4, SRSF9, CAMKK2, CPSF6, FANCI, PLIN3, PCGF5, AHR,
LGALS3BP, OGT, SERPINB1, POP5, MED23, ASF1A, NUP160, APAF1, PLAU, OR5AC2, PTPN13, RANBP1, SOX2, SLC25A6, UBE2D2, STRAP, DBF4, APOBEC3G, KATNB1, CYFIP1, TRIM5, MAP3K5, HEXIM2, TIAM2, PEX3,
KLK15, DTL, DNASE2B, WASF1, GOLGA3, HBE1, HDAC3, SIAH1, GLRX, NFKB2, PXN, DYRK3, GJB6, WDHD1, ERCC2, DPM1, DYNLRB1, YWHAB, RAB22A, PSKH1, BRCA1, CTRL, EBNA1BP2, RRAGD, DLGAP5,
GOLGA2, DTYMK, SPINT1, E2F1, CCDC154, FLNB, GTPBP10, GJB7, HMGN4, RGPD8, H2BC3, FIRRM, CCDC124, YIPF3, PRPF19, IRF3, GNL3L, IRF9, QARS, NIN, IFI35, SNX1, CDCA8, KARS1, ARHGAP18,
CRYAA, UPF2, NLRP4, FXYD4, RPL7, USP15, VPS4A, MARCHF5, ALPI, COPS5, GRB10, TFG, CTTN, RAB11A, ADARB1, MYO10, DBR1, SELENBP1, ATG9B, LARP7, MORF4, RIN3, HSPD1, HNF1B, SRSF12,
SNX30, MEPCE, EIF3L, NOL10, UTP18, FAM169A, CMTR1, PLCXD2, MCUR1, RARA, MAPK3, CASP7, FZD4, MTFP1, CHD6, CEACAM3, SMG6, APBA3, URM1, STX16, TBC1D16, LARP4, IFTAP, GEMIN4, ANXA2,
CASP10, HBZ, MPG, DIO1, PRPF18, MYB, LDLR, G6PD, RAB5C, CBS, PCNT, CAMSAP3, EQTN, MAP1LC3B, TXN2, UTP4, PPIA, PSPC1, AURKC, RPL26L1, RAB11FIP2, ZMYM4, CEACAM1, DIO3, COG8,
DAP3, VCP, AK7, USP9X, EIF5, DDX50, MCM5, C3orf52, STRA13, HOPX, SERPINB10, RFX1, SLCO1B1, SVIL, KIF2C, DNM1, ZWILCH, NTPCR, ACAP1, UBE2G2, EXOSC2, TPPP, CLASP1, PRDX1, SEPTIN11,
FAM174C, TBC1D15, PCYT1B, ZXDA, CARM1, SIK3, XBP1, RRAGC, AGO1, CLIP1, TAF11, MAPKAPK5, TK1, DENR, SNRNP200, HARS1, MIR130B, CDKL3, TRERF1, ASF1B, FBXW10, AFF4, EIF2AK3, LMAN1, TCN2,
HDAC6, ENY2, FBXO28, RNASET2, ASGR2, VDAC1, NEIL1, SIX3, NEK6, MIRLET7E, DAPK3, RUVBL2, CELA3A, COQ4, GSN, TRADD, NECTIN1, RRP36, RTCB, SNRPD1, CHMP4B, DYRK2, CBL, ZFC3H1, SPNS1,
ATG9A, ARF5, ASGR1, NRM, CKAP5, CTSB, MAP2K4, CELA1, TRMT10C, NKX2-1, DBT, CENPA, NUBP2, COG7, DSE, UBE2E1, GEMIN5, LIMK1, TPR, SBDS, KIF20A, SPATA12, PARPBP, BIRC7, EML3,
TENT4B, PTTG1, GRB2, COG6, TICAM2, RILP, MRPL1, NCAPG2, CCDC69, SAFB, EIF4EBP1, TJP1, GPR132, DNAJC11, PARN, HNRNPUL1, SRSF8, IWS1, SDC4, MCF2, FBXL16, OAS2, ABCE1, E2F6, HSPA14,
MYO5A, NOLC1, HMOX1, SSNA1, TNPO1, CAMKMT, INPPL1, PLCXD1, MAP7D3, KRAS, LY6G5B, EP400, STARD13, CCZ1B, CCZ1, ANKRD13A, CCND3, SNX2, SLC22A3, DDX6, SLC7A10, GGA2, RPS2, MCU, TSNAX,
CCDC88A, RACGAP1, MACROD1, PLEKHG6, RAB31, HNMT, ARHGAP1, TYK2, ACP3, METTL3, MTERF2, HNRNPA2B1, SERPINB2, PSME3, EIF2AK1, RNF186, TRIM62, UBXN4, NME1-NME2, ACAP2, APOB, IL1R1, LGALS7, CREG2, SCYL2,
DHX16, ALLC, SRP54, MECR, FUCA2, TAMALIN, SEPTIN5, RPS3, HNRNPL, TESK1, DPF2, PRKACB, KRT13, IRF2, SMARCA5, TNFAIP8, NFE2, ZXDC, OAS3, TMTC3, KDM3A, MSH2, SLC6A4, PDS5A, CELF1,
DDX53, IL2, DIS3, TRIP6, SMN1, REEP4, VILL, HINT3, TRAPPC8, TARBP2, SLC5A5, ADH1B, TIA1, RHOQ, ACSL4, IGF1, SLC44A5, CHP2, SLC7A8, CHMP7, LBR, AKAP8L, SEPTIN9, TGM6, TMEM87B,
TMEM132A, LEMD3, PITPNM1, WNT10B, NEK7, OLFML1, UHRF1, PLS3, EIF4H, CUX1, AK3, CD320, IPMK, ZNF764, SENP6, CDK6, PBK, VDR, RPL12, EML1, MYH9, SAMD8, CDC14A, SAP18, TNFAIP1,
MATR3, RPL7P32, VASP, RPL26, PSMD14, ELANE, GZMB, LYZ, FCHO1, DYNLL1, ZBTB14, RP2, HSPE1, VDAC2, ZC3H15, CHCHD10, ACOT7, MYBBP1A

Gene set: cervical cell line
